DDX56 (Homo sapiens): relations recorded in curated interaction databases

DDX56 interacts with AATF (BioGRID) [PMID 26344197]; ABT1 (BioGRID) [PMID 33961781]; ADARB1 (BioGRID) [PMID 33961781]; APC2 (HPRD) [PMID 16169070]; APEX1 (BioGRID) [PMID 34079125]; ATG16L1 (BioGRID) [PMID 30196744]; ATXN2L (BioGRID) [PMID 24981860]; AURKAIP1 (IntAct/BioGRID) [PMID 29568061]; AXL (IntAct/BioGRID) [PMID 35384245]; BET1 (IntAct/BioGRID) [PMID 29568061]; BIRC3 (BioGRID) [PMID 30948266]; BRD2 (BioGRID) [PMID 31753913]; BRD7 (BioGRID) [PMID 30940648]; BRIX1 (BioGRID) [PMID 26344197]; BRPF3 (BioGRID) [PMID 31753913]; C1orf35 (BioGRID) [PMID 24981860]; C9orf78 (BioGRID) [PMID 35241646]; CAND1 (IntAct/BioGRID) [PMID 21145461]; CASS4 (IntAct) [PMID 31413325]; CBX4 (BioGRID) [PMID 24981860]; CCDC137 (BioGRID) [PMID 33961781]; CCNF (BioGRID) [PMID 33729478]; CCNT1 (IntAct/BioGRID) [PMID 24981860]; CD6 (BioGRID) [PMID 33961781]; CDC42 (BioGRID) [PMID 31871319].
DDX56 interacts with CDK7 (IntAct/BioGRID) [PMID 29568061]; CDK9 (BioGRID) [PMID 24981860]; CEBPZ (BioGRID) [PMID 26344197]; CENPA (BioGRID) [PMID 34079125]; CEP164 (IntAct/BioGRID) [PMID 26638075]; CFTR (IntAct) [PMID 36012204]; CHD3 (BioGRID) [PMID 28977666]; CHD4 (BioGRID) [PMID 28977666, 32744500]; CIAO1 (IntAct/BioGRID) [PMID 24981860]; CIAO2A (BioGRID) [PMID 24981860]; CIAO2B (BioGRID) [PMID 24981860]; CIT (BioGRID) [PMID 31586073]; COIL (BioGRID) [PMID 34079125]; COPS5 (IntAct/BioGRID) [PMID 21145461]; CPSF7 (BioGRID) [PMID 24981860]; CRB1 (IntAct) [PMID 17353931]; CSNK1D (BioGRID) [PMID 24981860]; CTTN (BioGRID) [PMID 24981860]; CUL1 (IntAct/BioGRID) [PMID 21145461]; CUL2 (IntAct/BioGRID) [PMID 21145461]; CUL3 (IntAct) [PMID 21145461]; CUL4A (IntAct) [PMID 21145461]; CUL4B (IntAct/BioGRID) [PMID 21145461]; CUL5 (IntAct/BioGRID) [PMID 21145461]; CUL7 (BioGRID) [PMID 24711643].
DDX56 interacts with DCAF13 (BioGRID) [PMID 24981860]; DCUN1D1 (IntAct/BioGRID) [PMID 21145461]; DDRGK1 (BioGRID) [PMID 32807901]; DDX10 (BioGRID) [PMID 26344197]; DDX18 (BioGRID) [PMID 26344197]; DDX23 (BioGRID) [PMID 34079125]; DDX24 (BioGRID) [PMID 26344197]; DDX42 (BioGRID) [PMID 24981860]; DDX55 (BioGRID) [PMID 26344197, 33961781]; DGCR8 (IntAct/BioGRID) [PMID 28514442, 33961781]; DHX37 (IntAct/BioGRID) [PMID 17353931]; DHX57 (IntAct/BioGRID) [PMID 17353931]; DKC1 (BioGRID) [PMID 26344197]; DOT1L (BioGRID) [PMID 35850772]; EBNA1BP2 (BioGRID) [PMID 26344197]; ECT2 (BioGRID) [PMID 31586073]; EHD2 (IntAct/BioGRID) [PMID 21988832]; EIF2S2 (BioGRID) [PMID 26344197]; EIF4A3 (IntAct/BioGRID) [PMID 32296183]; EIF6 (BioGRID) [PMID 34079125]; EP300 (BioGRID) [PMID 33742100]; EPB41L2 (BioGRID) [PMID 24981860]; EPHA10 (IntAct/BioGRID) [PMID 35384245]; ESR1 (IntAct/BioGRID) [PMID 31527615]; ESR2 (BioGRID) [PMID 29509190].
DDX56 interacts with ETV3 (IntAct/BioGRID) [PMID 35140242]; FAM76B (BioGRID) [PMID 24981860]; FBL (IntAct/BioGRID) [PMID 17353931, 26344197, 29568061]; FGF13 (BioGRID) [PMID 33961781]; FGF8 (IntAct/BioGRID) [PMID 28514442, 33961781]; FGFBP1 (BioGRID) [PMID 33961781]; FIP1L1 (BioGRID) [PMID 24981860]; FLT1 (IntAct/BioGRID) [PMID 35384245]; FLT3 (IntAct/BioGRID) [PMID 35384245]; FLT4 (IntAct/BioGRID) [PMID 35384245]; FOXA1 (BioGRID) [PMID 27926873]; FTSJ3 (BioGRID) [PMID 17353931]; FURIN (IntAct) [PMID 17353931]; GNL2 (IntAct/BioGRID) [PMID 17353931]; GPATCH4 (IntAct/BioGRID) [PMID 28514442, 33961781]; GRSF1 (BioGRID) [PMID 32877691]; GRWD1 (BioGRID) [PMID 26344197]; GTPBP4 (BioGRID) [PMID 24981860, 26344197]; H1-1 (BioGRID) [PMID 33961781]; H1-4 (BioGRID) [PMID 33961781]; H1-6 (IntAct/BioGRID) [PMID 28514442]; H2AC11 (BioGRID) [PMID 33961781]; H2AC13 (BioGRID) [PMID 33961781]; H2AC15 (BioGRID) [PMID 33961781]; H2AC16 (BioGRID) [PMID 33961781].
DDX56 interacts with H2AC17 (BioGRID) [PMID 33961781]; H2BC10 (IntAct/BioGRID) [PMID 17353931, 34079125]; H2BC4 (IntAct/BioGRID) [PMID 17353931, 34079125]; H2BC6 (IntAct/BioGRID) [PMID 17353931, 34079125]; H2BC7 (IntAct/BioGRID) [PMID 17353931, 34079125]; H2BC8 (IntAct/BioGRID) [PMID 17353931, 34079125]; H4C1 (BioGRID) [PMID 30804502]; H4C11 (BioGRID) [PMID 30804502]; H4C12 (BioGRID) [PMID 30804502]; H4C13 (BioGRID) [PMID 30804502]; H4C14 (BioGRID) [PMID 30804502]; H4C15 (BioGRID) [PMID 30804502]; H4C16 (BioGRID) [PMID 30804502]; H4C2 (BioGRID) [PMID 30804502]; H4C3 (BioGRID) [PMID 30804502]; H4C4 (BioGRID) [PMID 30804502]; H4C5 (BioGRID) [PMID 30804502]; H4C6 (BioGRID) [PMID 30804502]; H4C8 (BioGRID) [PMID 30804502]; H4C9 (BioGRID) [PMID 30804502]; HABP4 (BioGRID) [PMID 28695742]; HECTD1 (IntAct) [PMID 17353931]; HNF4A (BIND) [PMID 14988562]; HNRNPK (IntAct/BioGRID) [PMID 30021884]; HNRNPL (BioGRID) [PMID 28611215].
DDX56 interacts with HOXA5 (BioGRID) [PMID 24981860]; IFI16 (BioGRID) [PMID 25693804, 31665637]; INSRR (IntAct/BioGRID) [PMID 35384245]; IPO5 (BioGRID) [PMID 26344197]; JUN (IntAct) [PMID 25609649]; KLF12 (IntAct/BioGRID) [PMID 35140242]; KLF15 (IntAct/BioGRID) [PMID 35140242]; KLF16 (IntAct/BioGRID) [PMID 35140242]; KLF6 (IntAct/BioGRID) [PMID 35140242]; KLF8 (IntAct/BioGRID) [PMID 35140242]; KRR1 (BioGRID) [PMID 26344197]; LHX1 (IntAct/BioGRID) [PMID 35140242]; LHX2 (IntAct/BioGRID) [PMID 35140242]; LHX3 (IntAct/BioGRID) [PMID 35140242]; LIN28A (IntAct/BioGRID) [PMID 33961781, 34816099]; LMTK3 (IntAct/BioGRID) [PMID 35384245]; LRPAP1 (BioGRID) [PMID 24981860]; LYAR (BioGRID) [PMID 33961781]; MAB21L2 (IntAct/BioGRID) [PMID 30833792]; MAD2L2 (BioGRID) [PMID 30154076]; MAGEB10 (IntAct/BioGRID) [PMID 28514442]; MAGEB2 (BioGRID) [PMID 33961781]; MALAT1 (BioGRID) [PMID 28973437]; MAST1 (IntAct/BioGRID) [PMID 32707033]; MECP2 (IntAct/BioGRID) [PMID 24981860, 28514442].
DDX56 interacts with MEN1 (BioGRID) [PMID 35850772]; MEPCE (BioGRID) [PMID 24981860]; MFAP1 (BioGRID) [PMID 24981860]; MKI67 (IntAct/BioGRID) [PMID 26949251]; MPHOSPH10 (BioGRID) [PMID 26344197]; MRPL43 (IntAct/BioGRID) [PMID 17353931]; MRPS14 (IntAct/BioGRID) [PMID 17353931]; MRPS24 (IntAct/BioGRID) [PMID 17353931]; MRPS25 (IntAct/BioGRID) [PMID 17353931]; MRPS34 (IntAct/BioGRID) [PMID 17353931]; MRPS5 (IntAct/BioGRID) [PMID 17353931]; MRPS9 (IntAct/BioGRID) [PMID 17353931]; MRTO4 (BioGRID) [PMID 26344197]; MYBBP1A (IntAct/BioGRID) [PMID 17353931, 33961781]; MYC (BioGRID) [PMID 29467282, 36424410]; NEIL1 (BioGRID) [PMID 33961781]; NEUROG3 (IntAct/BioGRID) [PMID 28514442]; NHLH1 (IntAct/BioGRID) [PMID 35140242]; NIFK (BioGRID) [PMID 34079125]; NOC2L (BioGRID) [PMID 26344197]; NOLC1 (BioGRID) [PMID 26344197]; NOP2 (BioGRID) [PMID 26344197]; NOP56 (BioGRID) [PMID 26344197, 34079125]; NOP58 (BioGRID) [PMID 26344197]; NPM1 (IntAct/BioGRID) [PMID 26186194, 28514442, 33961781].
DDX56 interacts with NPM3 (BioGRID) [PMID 33961781]; NR2C2 (BioGRID) [PMID 30463901]; NSRP1 (BioGRID) [PMID 24981860]; NTRK1 (BioGRID) [PMID 25921289]; NUFIP2 (BioGRID) [PMID 24981860]; NUSAP1 (BioGRID) [PMID 24981860]; OBSL1 (BioGRID) [PMID 24711643]; OGT (BioGRID) [PMID 32994395]; PARP1 (BioGRID) [PMID 34079125]; PIP4K2A (BioGRID) [PMID 24981860]; PLEKHA4 (BioGRID) [PMID 31091453]; POLR1G (BioGRID) [PMID 34079125]; POP1 (BioGRID) [PMID 24981860]; PPAN (IntAct/BioGRID) [PMID 28514442, 33961781]; PPIL4 (BioGRID) [PMID 24981860]; PPP1R10 (BioGRID) [PMID 24981860]; PPP2R5E (BioGRID) [PMID 35271311]; PRC1 (BioGRID) [PMID 31586073]; PRKACB (BioGRID) [PMID 34244791]; PRKN (BioGRID) [PMID 35256949, 35509820]; PRKRA (BioGRID) [PMID 33961781]; PRPF40A (BioGRID) [PMID 24981860]; PRR3 (BioGRID) [PMID 33961781]; PSPC1 (BioGRID) [PMID 24981860]; PUM3 (BioGRID) [PMID 26344197].
DDX56 interacts with PURG (BioGRID) [PMID 33961781]; RAC1 (BioGRID) [PMID 31871319]; RAC2 (BioGRID) [PMID 31871319]; RAC3 (BioGRID) [PMID 31871319]; RAF1 (BioGRID) [PMID 36244648]; RANBP9 (BioGRID) [PMID 35833506]; RARA (BioGRID) [PMID 26186194, 28514442, 33961781]; RBM15B (BioGRID) [PMID 24981860]; RBM25 (BioGRID) [PMID 24981860]; RBM34 (IntAct/BioGRID) [PMID 28514442]; RBM4B (BioGRID) [PMID 33961781]; RC3H1 (BioGRID) [PMID 30209976]; RC3H2 (BioGRID) [PMID 30209976]; RCL1 (BioGRID) [PMID 24981860]; RHOA (BioGRID) [PMID 31871319]; RHOB (BioGRID) [PMID 31871319, 34079125]; RHOBTB2 (BioGRID) [PMID 31871319]; RHOC (BioGRID) [PMID 31871319]; RHOD (BioGRID) [PMID 31871319]; RHOF (BioGRID) [PMID 31871319]; RHOH (BioGRID) [PMID 31871319]; RHOJ (BioGRID) [PMID 31871319]; RIOK1 (BioGRID) [PMID 21081503]; RND2 (BioGRID) [PMID 31871319]; RNF151 (BioGRID) [PMID 33961781].
DDX56 interacts with RNF2 (BioGRID) [PMID 24457600]; RPF2 (BioGRID) [PMID 26344197]; RPGRIP1L (IntAct/BioGRID) [PMID 26638075]; RPL10 (BioGRID) [PMID 33961781]; RPL11 (BioGRID) [PMID 33961781]; RPL13 (BioGRID) [PMID 33961781]; RPL13A (BioGRID) [PMID 33961781]; RPL14 (IntAct/BioGRID) [PMID 26186194, 28514442, 33961781]; RPL18 (IntAct/BioGRID) [PMID 28514442]; RPL18A (IntAct/BioGRID) [PMID 17353931, 26344197, 28514442, 33961781]; RPL23A (IntAct/BioGRID) [PMID 17353931, 24981860, 33961781]; RPL26 (IntAct/BioGRID) [PMID 17353931]; RPL27 (BioGRID) [PMID 26344197]; RPL28 (BioGRID) [PMID 33961781]; RPL29 (IntAct/BioGRID) [PMID 17353931]; RPL3 (BioGRID) [PMID 33961781]; RPL30 (IntAct/BioGRID) [PMID 28514442, 33961781]; RPL31 (IntAct/BioGRID) [PMID 17353931, 34079125]; RPL32 (IntAct) [PMID 17353931]; RPL34 (IntAct/BioGRID) [PMID 17353931]; RPL35 (BioGRID) [PMID 33961781]; RPL36A (IntAct) [PMID 17353931]; RPL37 (IntAct/BioGRID) [PMID 17353931]; RPL37A (IntAct/BioGRID) [PMID 28514442, 33961781]; RPL4 (BioGRID) [PMID 33961781].
DDX56 interacts with RPL5 (BioGRID) [PMID 26344197]; RPL7A (BioGRID) [PMID 33961781]; RPL7L1 (BioGRID) [PMID 24981860]; RPL8 (BioGRID) [PMID 33961781]; RPLP0 (BioGRID) [PMID 33961781]; RPS10 (BioGRID) [PMID 33961781]; RPS11 (IntAct/BioGRID) [PMID 17353931]; RPS16 (IntAct/BioGRID) [PMID 17353931]; RPS19 (BioGRID) [PMID 24981860, 33961781]; RPS2 (BioGRID) [PMID 33961781]; RPS24 (BioGRID) [PMID 34079125]; RPS29 (IntAct/BioGRID) [PMID 17353931]; RPS3A (IntAct/BioGRID) [PMID 17353931]; RPS6 (IntAct/BioGRID) [PMID 29568061, 33961781, 34079125]; RPS8 (BioGRID) [PMID 33961781]; RPS9 (IntAct/BioGRID) [PMID 17353931]; RRP12 (IntAct/BioGRID) [PMID 17353931]; RRP1B (IntAct/BioGRID) [PMID 20926688, 24981860]; RRP8 (BioGRID) [PMID 33961781]; RRS1 (BioGRID) [PMID 26344197]; SART1 (BioGRID) [PMID 24981860]; SCRIB (IntAct) [PMID 23853584]; SERBP1 (BioGRID) [PMID 28695742]; SIRT1 (BioGRID) [PMID 33961781]; SIRT6 (BioGRID) [PMID 34244565].
DDX56 interacts with SIRT7 (BioGRID) [PMID 22586326]; SKA3 (BioGRID) [PMID 33106477]; SLFN11 (BioGRID) [PMID 33536335]; SNIP1 (BioGRID) [PMID 24981860, 30404004]; SNRNP40 (BioGRID) [PMID 37689310]; SNRNP70 (BioGRID) [PMID 29802200]; SNU13 (BioGRID) [PMID 26344197]; SOX15 (IntAct/BioGRID) [PMID 35140242]; SOX2 (IntAct/BioGRID) [PMID 34732716, 35140242]; SOX30 (IntAct/BioGRID) [PMID 21988832]; SPCS2 (IntAct) [PMID 17353931]; SRP14 (IntAct/BioGRID) [PMID 17353931]; SRPK2 (IntAct/BioGRID) [PMID 32707033]; SRPK3 (IntAct/BioGRID) [PMID 32707033]; SRSF1 (BioGRID) [PMID 33961781]; SRSF5 (BioGRID) [PMID 33961781]; SRSF6 (BioGRID) [PMID 33961781]; STAU1 (BioGRID) [PMID 29395067]; SURF6 (BioGRID) [PMID 33961781]; SUZ12 (BioGRID) [PMID 24457600]; TACO1 (BioGRID) [PMID 24981860]; TAF1 (BIND) [PMID 12808131]; TBC1D4 (IntAct) [PMID 17353931]; TBL3 (BioGRID) [PMID 26344197]; TGOLN2 (IntAct/BioGRID) [PMID 29568061].
DDX56 interacts with TIPARP (BioGRID) [PMID 35439318]; TLX2 (IntAct/BioGRID) [PMID 35140242]; TLX3 (IntAct/BioGRID) [PMID 35140242]; TNFRSF1B (BioGRID) [PMID 33961781]; TOP1 (BioGRID) [PMID 24981860]; TOP3B (BioGRID) [PMID 35748872]; TRIM25 (IntAct/BioGRID) [PMID 23853584, 29117863]; TRIM67 (BioGRID) [PMID 36215168]; TTN (IntAct) [PMID 17353931]; U2AF1 (BioGRID) [PMID 26344197]; UBE2O (BioGRID) [PMID 33961781]; UFL1 (BioGRID) [PMID 32807901]; USP33 (IntAct/BioGRID) [PMID 16169070]; UTP14A (BioGRID) [PMID 26344197]; WDR36 (BioGRID) [PMID 26344197]; WDR46 (BioGRID) [PMID 28514442]; XPO1 (BioGRID) [PMID 26673895]; YY1 (BioGRID) [PMID 24981860]; ZBTB47 (BioGRID) [PMID 33961781]; ZC3H10 (BioGRID) [PMID 33961781]; ZC3H18 (BioGRID) [PMID 29298432]; ZNF330 (BioGRID) [PMID 34079125]; ZNF346 (BioGRID) [PMID 33961781]; ZNF408 (BIND/IntAct/BioGRID/HPRD) [PMID 15231747]; ZNF668 (BioGRID) [PMID 33961781].
DDX56 interacts with ZRANB1 (BioGRID) [PMID 35944360].